Set: hsa-miR-4667-5p
Species: Homo sapiens
Database: Harmonizome dataset TargetScan Predicted Nonconserved microRNA Targets
Link: http://www.targetscan.org/cgi-bin/targetscan/vert_70/targetscan.cgi?mirg=hsa-miR-4667-5p
Set type: microRNA
Association: target gene-microRNA associations predicted using nonconserved miRNA seed sequences
Measurement: association by computational motif search

Genes (745):
OPN5, MKRN2, PFKFB4, CIC, HSF2BP, CELF6, HCCS, CCL2, IMPA1, TTF2, GLP1R, FAM228B, RNF115, MTHFD1, ZNF564, CXCL13, FGR, ABCC10, RNF5, ZNF691, BHLHE22, SIX3, ANAPC13, NCOA4, IQSEC1,
SALL1, MMUT, ARAP2, RRN3, CD207, RGSL1, ZNF548, DDTL, KDELR1, DTNA, DCPH1, SLC17A2, RTCA, CCDC85A, HECTD2, GPX5, OPRM1, ZNF687, ZNF474, GBP1, STAC2, CARTPT, ASB15, POFUT4, APOM,
STAM2, ANKRD20A4P, ANKRD20A1, ANKRD20A2P, RNF170, CIMAP1C, SLC16A2, CNKSR3, RTL8A, ENTPD3, DNAJC15, ZBTB20, RASSF4, CILK1, ENOPH1, TMEM115, PLD1, TAF1L, KIAA1755, AQP12B, LHFPL2, AQP12A, EVPL, RSPH6A, MYL6,
GEN1, CABP4, ELMOD1, PPP1R9B, ZBTB21, LIN28A, LCE2D, GRK3, TESK2, PLEKHB2, SERPINB9, HDDC2, DAGLA, WDR55, ELOVL3, UBE2W, DTX3L, CIITA, CDO1, CSPG4, LNPEP, MTERF1, PRKCG, TM9SF1, MECR,
SH2D3C, FOXF2, SASH3, THRA, ITGA7, UBE2L6, NHLH1, C2, PPP1R1B, CRTC2, GLDC, FBN3, PAPLN, NRG4, SUPT3H, HSDL1, ZFP64, BCL2L1, AQP6, CD22, SSX7, FXN, SSX4, RNASE13, SSX2,
SSX1, ZNF626, SNRPA, SGCD, DGAT2, NR0B2, BAK1, P2RY2, SAP30BP, SUPT7L, TDP1, CRYBG1, EDC3, VSTM4, TCTA, MAT1A, GFAP, RRP1, TNFAIP3, RGL3, BAAT, AOC2, PRH2, SNRNP27, SLC38A7,
HSD11B1, GLIPR1, SSX2B, CRIP1, IKZF1, KIF4B, OXSR1, FAM13A, NRIP2, ANKRD20A3P, CC2D2B, MAPK1, SSX4B, CHAC1, TP53INP1, NUP58, SLC2A12, ACACA, AIF1, MED19, PTPN9, GANAB, GALNT15, RBBP5, POLR2F,
LCE3E, ABHD6, ANKIB1, C17orf107, MBOAT7, ARHGAP36, PDGFRB, ZNF526, REXO4, KRT9, SLC5A2, LCE3D, EFCC1, MEGF6, MIMS2, CDHR3, C7orf33, SPHKAP, L3MBTL2, EHD3, PAK6-AS1, IP6K1, OBSL1, DHRS3, RTEL1,
ZNF491, GRIA4, COQ8B, S100A7A, NCEH1, TBXT, PCP4L1, TESMIN, DNM1L, C2CD2L, ITGA5, DNPEP, PKNOX2, RTKN2, GRWD1, TERT, UNC13B, WDR72, IVL, LASP1, NEU1, EGLN3, SIRT3, FTCD, YARS1,
SEPTIN5, HACD3, KIF2C, TAFA2, SOBP, STX3, RTL10, OSBPL9, VTCN1, MYBPH, ECEL1, SCN4A, CD44, PAK6, POPDC3, LOXHD1, MEIS3, RPAP2, GAS2L1, ABI2, GCFC2, KCNS1, SPATA2L, WNT6, RUNX1,
TNNC1, SLC1A5, CTSH, CTSS, SLC2A4, PKD1, SYN1, TPRG1L, RASA4, PCYOX1L, BAALC, DYNLRB1, GLT1D1, C10orf88, CPE, RAB33B, JRK, TOMM34, VPS53, RELB, FLT3LG, QPCTL, IL17C, VASN, DGKD,
DDX60, CHID1, UBE2L3, ZDHHC18, EDN2, ARMC8, CSRNP1, ESPL1, PSMD5, RARG, PI3, ARHGAP19, DHRSX, RARB, WDR43, TPPP, KLK4, KIAA1671, ICAM1, QKI, BBIP1, NRP1, ZNF648, FAM135B, RHBDD2,
PRR34, PER1, CXorf38, EIF4A2, DNALI1, ARHGAP39, CCNA2, UBXN7, OR12D3, HS3ST4, SLCO4A1, ARHGEF18, MRPS23, DAND5, FBXO44, MAPK15, COL1A1, INKA2, ST18, SLC25A32, FRS3, PLXND1, SIRPB1, RUFY2, TBX5,
CACNA2D2, FAIM2, ATP11AUN, GPX3, FNDC3A, ZNF74, CAPZA2, CNGB1, RELA, CSKMT, MACROD2, CORO1B, ITGA10, SLC39A8, DCUN1D3, NOC3L, TMEM125, INMT, CRCP, SLC38A9, LRSAM1, DLX4, HSBP1L1, ZNF106, WHRN,
MUC6, KPTN, ARHGEF16, PLEKHM1, MRO, SUSD2, FGFR1, KIF24, DHX37, FAT4, POLR2C, POLR1G, BCAR3, PREX1, RHOBTB2, NMT1, CATSPER1, FRAS1, CTIF, MTRF1, PPM1D, PNMA8B, CCNQP1, PABPC1L2B, TGM3,
C1QTNF6, TMEM209, PABPC1L2A, NIPAL4, ADAM8, SSH3, ZC3H18, ZNF619, ARHGAP27, TRIM7, UQCR11, SVEP1, WBP2NL, SLC9A4, FAXDC2, HSPB6, DNAH8, ALG13, TNFRSF14, PEX19, OSR2, KIAA0319, PEX11B, SYVN1, XKR9,
PCNX3, TRAF6, PHACTR2, YJU2B, MTMR2, DOK3, ELN, DST, CC2D2A, ETV4, MROH9, NCDN, UBE3C, ATG9A, AKIRIN1, ZNF143, SLC36A3, FOXP4, ADPGK, CLPB, LMO3, ELP5, ITPK1, NOS3, LDB3,
BICD2, MEF2C, CLDN19, SLC27A4, PDE12, RAB3IL1, H2AZ2, DAZAP2, GHR, PTPRS, AQP5, PKIG, PXN, FCHSD2, DKK3, MYBL2, KCNMA1, LYPD6, DDIAS, DDX23, TSFM, EGFL7, VASH2, CRISPLD1, ZNF623,
HTR3C, SLC35D4, CLSTN1, LZTS1, FERMT1, CYP8B1, TAFA3, UBR3, RFX7, ERP44, MTHFR, NT5C3B, NETO1, MRC2, PDE6G, TMCO4, NRAS, RRAGA, JADE3, C11orf21, SERPINA1, PSME3, IFNAR1, NIBAN2, OAF,
CYP2S1, UNC13A, ANKRD13A, RBM17, PLEK2, NHLRC2, KDM8, MAPK10, NDC1, DUSP22, N4BP2L2, WNT5A, CIDEC, GBA2, ACRV1, DRG2, ADCYAP1, CAT, HAPSTR1, RAD51B, MLF1, PRKD2, PNPO, NPTX1, CD151,
ADAMTS14, SUGCT, CACNG6, CALM3, GALNT16, DISC1, RAPGEF4, CITED4, ERGIC1, CSNK1D, CD37, CACNB1, P2RY4, AP3M1, KIAA0319L, COL5A3, THAP11, DNAJC13, GSTO2, RBM19, PSMD9, ARL10, FARP2, TSPAN18, PRRG1,
ACE, SLC25A23, MYBPHL, IL17REL, SPAG9, DMWD, SLC13A2, HADHA, STS, ANKRD34C, CWC15, MS4A15, HMGN4, LYPD3, GDNF, SYT2, KCNE4, ZCCHC24, LGMN, TSEN15, STX17, SLC71A1, LCN10, EZR, ZSCAN25,
MAN2C1, DCTN5, EFNA1, NFATC4, KLC2, DOK2, FOXRED1, C22orf46P, NAGA, PEBP1, SRP14, PRKAR1B, TOLLIP, PLGLB1, LDLRAD4, PLGLB2, B3GAT1, TNFRSF10B, KLK3, ALPP, FGF19, TIMP4, NAV1, MZT2A, LCE6A,
SELENOM, SRCAP, MXRA5, KLK11, KCNN4, ENOX2, MZT2B, POGZ, DNMBP, FECH, IL20, RIMKLB, NEK9, ADRB3, MAPDA, CUX2, SRRM2, BAIAP2L2, RARRES2, MFAP3L, FAM229B, EIF2S3, PPP1R11, RPS6KA1, KMT5C,
RHOJ, CD74, ZNF285, EFR3B, CRIP3, SACK1A, FBRSL1, RSPO4, GPR107, CAMK1G, TMEM127, EGFLAM, RUNDC3A, PTGR3, KBTBD13, ZNF518B, RPRD2, CHDH, C4orf46, CRY2, C10orf55, FGFR2, GPR4, RASGRP1, B3GNT7,
SLC1A2, C1orf116, NCBP1, KDF1, ZNF688, MAP3K14, CXCR4, HBEGF, SPR, CLCN6, ERO1B, AXIN2, SFTPA2, SLC39A2, USP10, DSE, SCN2B, ABLIM3, CSNK1G1, OR2C3, FMO2, SAMD4B, FBXO10, HINFP, PSMD10,
RAX2, SREK1, NUDT11, PLA2G12A, COPZ1, FOXN2, ZNF275, COA4, IL17RD, HIP1, PURB, GABPB1, TP53INP2, CABP5, MED4, KRTAP5-8, SLC38A12, CLCF1, C8orf58, CLIP2, PSMB11, SAXO2, STRA13, CHRFAM7A, TREM1,
FLCN, ERAS, BAG5, MYOZ3, GPA33, ERBB3, PABPC4, CLDN9, ECT2L, SNTB1, APOBEC3D, KCTD10, OVOL1, CARMIL3, NR1I3, RUFY3, PDZD7, SLC25A42, SYT6, STMN2, NEO1, TSEN34, KCNJ10, PUS10, CACNG1,
IFT22, RPH3A, FOXN1, PARP1, SPCS3, MAB21L4, MMRN2, WDR77, ZNF585B, GPAT2, TM2D2, MPZ, COLEC12, HCFC1, SLC26A2, GPR83, WBP1L, BTF3L4, RAPH1, PIDD1, SEMA6A, PLXNC1, EOGT, NR2C2AP, SUMF1,
S100A14, C2CD4C, ENTREP2, ZNF585A, TRIM38, LRATD1, PPP1R17, DHRS9, TLN2, DDA1, PDCD6IP, SHB, CGREF1, UBXN4, ZC3H12B, OLFML2B, ICOS, TP53RK, KRT77, UBQLN1
